microRNA: mmu-miR-466o-5p
Species: Mus musculus
Database: DIANA-TarBase v9

Targets supported by HITS-CLIP (10):
Zfand5 Arhgef2 Rnf44 Sik2 Vps50 Calm1 Pim1 Ehd2 Sf3b2 Ercc6l
